Gene list: basophilic
Species: Homo sapiens
Database: Harmonizome dataset GeneRIF Biological Term Annotations
Set type: biological term
Association: gene-biological term associations from literature-supported statements describing functions of genes
Measurement: association by literature curation

Genes (12):
C11orf68, C5AR1, ETV6, FCER1A, FUS, MRGPRX2, PABPC1, RPS6, SH3BP2, SIGLEC7, SIGLEC9, TIA1
